# dinoprost tromethamine

Organism: Homo sapiens
Source: DSigDB
Evidence: PubChem bioassay activity

Targets (2):
- PTGER2 (prostaglandin E receptor 2)
- SLC5A7 (solute carrier family 5 member 7): IC50 2.7717 uM; IC50 2.94457 uM
